Set: TG(20:3n6/22:2(13Z,16Z)/22:4(7Z,10Z,13Z,16Z))
Species: Homo sapiens
Database: Harmonizome dataset HMDB Metabolites of Enzymes
Link: http://www.hmdb.ca/metabolites/HMDB53896
Set type: metabolite
Association: protein-metabolite associations by manual literature curation
Measurement: association by literature curation

Genes (34):
APOA1, APOA4, APOA5, APOB, APOC3, APOE, CD36, CEL, CES1, CETP, CPT1A, CPT1B, CPT2, DGAT1, DGAT2, LIPA, LIPC, LIPE, LIPF, LIPG, LPL, MGLL, MOGAT1, MOGAT2, MOGAT3,
MTTP, P4HB, PLB1, PNLIP, PNLIPRP1, PNLIPRP2, PNPLA3, PNPLA4, SLC27A1
